# LDLRAP1

Organism: Homo sapiens
Source: miEAA, miRTarBase mature

microRNAs (5):
- hsa-miR-133a-3p
- hsa-miR-124-3p
- hsa-miR-92a-3p
- hsa-miR-615-3p
- hsa-miR-9-5p
